GO term: thiamine pyrophosphate transmembrane transporter activity
Species: Arabidopsis thaliana
Database: Gene Ontology annotations
Description: Enables the transfer of thiamine pyrophosphate a substance from one side of a membrane to the other.
Identifier: GO:0090422
Synonyms: thiamine diphosphate transporter activity
Parent terms: is a thiamine transmembrane transporter activity; is a organophosphate ester transmembrane transporter activity; is a quaternary ammonium group transmembrane transporter activity
Aspect: molecular function
Evidence codes: IBA biological aspect of ancestor; IEA electronic annotation; IGI genetic interaction

Genes annotated directly (2):
- AT3G21390 (Mitochondrial substrate carrier family protein): enables, IGI with SGD:S000003328 PMID:22426856; IBA; IEA
- AT5G48970 (Mitochondrial substrate carrier family protein): enables, IGI with SGD:S000003328 PMID:22426856; IBA; IEA
